regulation of hemocyte differentiation (GO:0045610)
Drosophila melanogaster, FlyEnrichr library GO Biological Process GeneRIF

Set type: genes linked to the term through PubMed papers that mention both

Genes (18):
- cact (cactus)
- dl (dorsal)
- edin (elevated during infection)
- Galphaf (G protein alpha subunit f)
- heix (heixuedian)
- hh (hedgehog)
- jumu (jumeau)
- kn (knot)
- N (Notch)
- Pvf2 (PDGF- and VEGF-related factor 2)
- Pvf3 (PDGF- and VEGF-related factor 3)
- Pvr (PDGF- and VEGF-receptor related)
- ras (raspberry)
- Rho1 (Rho1)
- sd (scalloped)
- Tig (Tiggrin)
- ush (u-shaped)
- yki (yorkie)
